GO term: mitochondrial chromosome
Species: Arabidopsis thaliana
Database: Gene Ontology annotations
Description: A chromosome found in the mitochondrion of a eukaryotic cell.
Identifier: GO:0000262
Parent terms: is a chromosome; part of mitochondrial nucleoid
Aspect: cellular component
Evidence codes: IDA direct assay

Genes annotated directly (2):
- AT1G31760 (SWIB/MDM2 domain superfamily protein): colocalizes with, IDA PMID:28420746
- SHOT1 (Mitochondrial transcription termination factor family protein): colocalizes with, IDA PMID:34482561
